# fructose import across plasma membrane

Organism: Danio rerio
Source: Gene Ontology annotations
Aspect: biological process
Evidence codes: IEA electronic annotation

The directed movement of fructose substance from outside of a cell, across the plasma membrane and into the cytosol.

Genes annotated directly: involved in, IEA (6):
slc2a5, slc2a1c, slc2a9l1, slc2a11a, slc2a3b, slc2a3a

Identifier: GO:1990539
Synonyms: fructose uptake
Parent terms: is a fructose transmembrane transport; is a hexose import across plasma membrane
